Glycerolipids and glycerophospholipids
Homo sapiens, Harmonizome dataset WikiPathways Pathways 2024

Link: https://www.wikipathways.org/pathways/WP4722.html
Set type: pathway
Association: protein-pathway associations from curated pathways
Measurement: association by literature curation

Genes (22):
- AGPAT4 (1-acylglycerol-3-phosphate O-acyltransferase 4)
- CDIPT (CDP-diacylglycerol--inositol 3-phosphatidyltransferase)
- CDS1 (CDP-diacylglycerol synthase 1)
- CHKB (choline kinase beta)
- CHPT1 (choline phosphotransferase 1)
- CRLS1 (cardiolipin synthase 1)
- DGAT1 (diacylglycerol O-acyltransferase 1)
- DGAT2 (diacylglycerol O-acyltransferase 2)
- DGKZ (diacylglycerol kinase zeta)
- ETNK1 (ethanolamine kinase 1)
- GPAM (glycerol-3-phosphate acyltransferase, mitochondrial)
- GPAT4 (glycerol-3-phosphate acyltransferase 4)
- PCYT1A (phosphate cytidylyltransferase 1A, choline)
- PCYT2 (phosphate cytidylyltransferase 2, ethanolamine)
- PEMT (phosphatidylethanolamine N-methyltransferase)
- PISD (phosphatidylserine decarboxylase)
- PLA2G1B (phospholipase A2 group IB)
- PLD1 (phospholipase D1)
- PNPLA2 (patatin like domain 2, triacylglycerol lipase)
- PNPLA3 (patatin like domain 3, 1-acylglycerol-3-phosphate O-acyltransferase)
- PTDSS1 (phosphatidylserine synthase 1)
- PTDSS2 (phosphatidylserine synthase 2)
